# CD40 (CD40 molecule)

Organism: Homo sapiens
Source: TransmiR v3, literature

Activated microRNAs (3):
- hsa-mir-210: AC-16, ChIP; PMID 37047592
- hsa-mir-518a-1: placentas;HTR8/SVneo, ChIP; PMID 37132750
- hsa-mir-942: LX2, ChIP; PMID 30097701

Repressed microRNAs (1):
- hsa-mir-532: HSMM-1, ChIP; PMID 32226296
